Experiment (factor, cell type, genome): CTCF GM19240 HG19
Species: Homo sapiens
Database: ChEA3, ENCODE ChIP-seq library
Content: genes bound by the factor in one ENCODE ChIP-seq experiment

Putative targets (1836):
AAAS, AADAT, AAMP, AANAT, AARS2, AASDH, ABCA17P, ABCA2, ABCA7, ABCB7, ABCB9, ABCC10, ABCD2, ABCD4, ABHD1, ABHD12, ABHD15, ABLIM3, ABR, ACAD10, ACAP1, ACAT1, ACBD6, ACCS, ACKR3,
ACP2, ACSL1, ACTA2, ACTB, ACTL8, ACTR3B, ACTR3C, ACVR2B, ADAM17, ADAM22, ADAM32, ADAMTSL5, ADAP1, ADD2, ADGRG6, ADGRL1, ADPRS, ADSS2, AFF1, AFTPH, AGAP2-AS1, AGFG1, AHCY, AHI1, AHI1-DT,
AK4, AKAP17A, AKAP5, AKAP7, ALCAM, ALDH7A1, ALG10, ALG10B, ALG13, ALG5, ALG6, ALKBH2, ALKBH3, ALKBH5, ALOXE3, ALX4, AMFR, AMIGO3, ANK3, ANKFY1, ANKIB1, ANKRD10, ANKRD18DP, ANKRD2, ANKRD20A11P,
ANKRD31, ANKRD46, ANKRD6, ANKS6, ANO3, ANO6, ANP32B, ANTKMT, ANXA2P2, ANXA7, AP4E1, APBA3, APBB1, APBB1IP, API5, APOBEC3F, APOBEC3G, APOL1, AQR, ARAP2, ARCN1, AREG, ARF4, ARFGEF2, ARG2,
ARHGAP11A, ARHGAP4, ARHGDIA, ARIH1, ARL2, ARL2-SNX15, ARL4A, ARL8B, ARMC3, ARMC5, ARPC3, ARRB2, ASAH1, ASB8, ASF1A, ASNS, ATAD1, ATAD2B, ATG16L1, ATG16L2, ATG2B, ATG5, ATL1, ATN1, ATOX1,
ATP12A, ATP1A1, ATP1B1, ATP1B3, ATP5MC2, ATP5ME, ATP6V0E2, ATP6V1G2, ATP8A1, ATP9B, AXIN1, AZI2, B3GALNT1, B3GNT7, B4GALT2, B4GALT6, BACH2, BAHD1, BAIAP2L1, BAK1, BASP1, BATF2, BBS5, BCAR3, BCAS4,
BCAT2, BCR, BCRP2, BECN1, BEND3, BICRA, BLTP3A, BMP8A, BMPR2, BNIP1, BNIP3L, BOLA3, BOLA3-DT, BOLL, BORCS5, BPGM, BRD9, BRMS1, BRPF3, BTBD1, BTBD18, BTC, BUD13, BYSL, C1QL4,
C1R, C1RL, C1S, C2CD4A, CA5B, CAB39, CAB39L, CACNB3, CACNG7, CAD, CADM1, CALB2, CALCOCO2, CALHM2, CALM1, CAMK2D, CAPN1, CARD9, CARMIL2, CASK, CASP3, CATSPER4, CATSPERD, CAV1, CBLN2,
CBR4, CC2D1B, CCBE1, CCDC102B, CCDC117, CCDC149, CCDC154, CCDC163, CCDC59, CCDC6, CCDC69, CCDC7, CCDC77, CCDC82, CCDC83, CCDC88A, CCL22, CCL23, CCL3L1, CCL3L3, CCN1, CCND1, CCNJ, CCR10, CCR7,
CCSER1, CCT4, CCZ1, CCZ1B, CD1D, CD247, CD300A, CD320, CD70, CD80, CD82, CDADC1, CDC25B, CDC42SE1, CDCA7, CDCA7L, CDCA8, CDK17, CDK5R1, CDK5R2, CDK5RAP3, CDK6, CDKN2B, CDKN2B-AS1, CDKN3,
CDS2, CEBPA, CECR3, CELF1, CENPV, CEP120, CEP350, CEP57L1, CEP85, CERK, CES3, CETN4P, CFAP251, CFAP58, CGB1, CGB2, CHAC1, CHAC2, CHCHD1, CHCHD5, CHCHD7, CHD1L, CHD2, CHD9, CHDH,
CHEK2, CHGB, CHMP5, CHMP6, CHN1, CHP1, CIB2, CILK1, CITED2, CITED4, CLDN1, CLEC17A, CLGN, CLINT1, CLIP1, CLK2, CLMN, CLOCK, CLTB, CLU, CLUHP3, CLYBL, CNIH1, CNNM3, CNOT2,
CNOT7, COA5, COBLL1, COG6, COG8, COIL, COL19A1, COL6A4P1, COMMD1, COMMD6, COMMD8, COMTD1, COPE, COPS7B, COPS8, COQ10A, COQ10B, COQ2, COTL1, COX8C, COXFA4L2, CPAP, CPEB3, CPNE2, CPNE3,
CPNE4, CPSF1, CR2, CRABP2, CRBN, CREB1, CREB3L4, CREBBP, CREBZF, CREG2, CREM, CRLF3, CRLS1, CROCC, CRYBB2P1, CSNK1G2, CSPP1, CSTF3, CT45A5, CT45A6, CT62, CTCF, CTDP1, CTPS1, CTR9,
CTSC, CUEDC2, CUX1, CWF19L2, CXADR, CXCR4, CYB561D1, CYP2R1, CYRIB, DACT1, DBT, DCAF10, DCAF7, DCLRE1B, DCTN1, DDAH2, DDHD2, DDIT4, DDOST, DDX46, DDX47, DDX51, DDX52, DDX6, DECR1,
DEF6, DEF8, DENND10, DENND10P1, DENND3, DENND5A, DENND6B, DET1, DFFB, DGAT2, DGCR6, DGCR6L, DHRS11, DHRS7, DHX58, DIRAS2, DNAAF1, DNAJC11, DNAJC22, DNAJC25, DNAJC25-GNG10, DNLZ, DNM1, DNMT3A, DOC2GP,
DOCK9, DOK3, DOP1A, DPH1, DPH6, DPP8, DPY19L1, DRC2, DRG1, DTD1, DTWD1, DUSP11, DUSP12, DUSP2, DUSP4, DYNC2I1, DYNLL1, DYNLT2B, EARS2, ECE2, ECHDC2, ECI1, ECI2, EDAR, EDEM2,
EEA1, EEF1A2, EEF1AKMT2, EFHD1, EFHD2, EHD2, EI24, EID1, EIF1AX, EIF2B4, EIF2D, EIF3G, EIF4A2, EIF4E2, EIF4EBP3, EIF4G3, ELAC1, ELAVL4, ELL, ELMO1, ELMOD1, ELOVL7, EME2, EML5, ENDOD1,
ENDOG, ENO2, ENOSF1, ENPP4, ENTPD7, EOMES, EP300, EP400, EPHB1, EPN2, EPRS1, ERAL1, ERCC4, ERCC5, ERI1, ERICH1, ERICH6, ERMN, ERMP1, ERO1A, ERO1B, ESAM, ESCO1, EXO5, EXOG,
EXOSC1, EXOSC3, EXTL3, EZR, F2R, F5, FABP5, FADS1, FADS2, FAM124A, FAM131C, FAM133B, FAM13B, FAM151B, FAM161B, FAM162A, FAM171B, FAM199X, FAM201A, FAM3C, FAM43A, FAM50B, FAM53B, FAM66A, FAM66B,
FAM66C, FAM66D, FAM66E, FAM78B, FAM86C2P, FAM86EP, FAM8A1, FANCL, FASN, FASTKD5, FBXL5, FBXL9P, FBXO34, FBXO4, FBXO43, FBXO46, FBXO6, FBXO7, FCHO2, FCHSD2, FCSK, FGD6, FGF9, FGFBP2, FHIP2A,
FIBP, FIGNL1, FITM2, FKBP11, FLOT2, FLRT3, FMNL1, FMNL2, FNDC1, FNTB, FOXA3, FOXK1, FOXM1, FOXN2, FOXN3, FOXO1, FRA10AC1, FRG1, FRMD4B, FSCN1, FTO, FTSJ1, FTSJ3, FUCA1, FUS,
FUT4, FYN, FYTTD1, FZD2, FZD3, FZD4, FZD8, GAB1, GABPB2, GADD45B, GADD45G, GALNT10, GALNT12, GALNT14, GALNT4, GAMT, GAPDH, GAPVD1, GATA6, GATAD1, GBA1, GCH1, GCHFR, GDE1, GDPD1,
GEM, GEMIN4, GEMIN7, GFER, GFI1, GFM1, GGA2, GGACT, GGCX, GGT7, GJA3, GJC3, GLG1, GLOD4, GLTP, GLUD2, GMDS, GMPS, GNAS-AS1, GNB1L, GNPDA1, GNPDA2, GOLM1, GOSR1, GOT2,
GPBP1, GPCPD1, GPER1, GPN3, GPR101, GPR160, GPR63, GPRC5B, GPSM2, GRAMD1C, GREB1L, GRIK4, GRIN2C, GRK4, GSAP, GSE1, GSTM1, GSTM4, GSTM5, GSTP1, GSTT1, GSTZ1, GTF2H2B, GTF2I, GTF2IRD2,
GTF2IRD2B, GTF3C3, GTPBP10, GTPBP4, GTSE1, GUCY1B1, GUCY1B2, GUK1, GUSBP2, GUSBP4, GYG1, GYS1, H1-1, H1-3, H1-4, H2AC18, H2AC19, H2AX, H3-3A, H3-3B, H3C12, H3C2, H3C3, H3C8, H3P6,
H4C11, H4C12, H4C13, H4C2, H4C5, H4C9, HAAO, HACL1, HARS1, HAUS5, HAUS6, HAX1, HCFC1R1, HCG25, HDAC2, HDDC3, HEATR5A, HEBP2, HECTD2, HERPUD2, HES6, HEXIM2, HEY2, HHEX, HIBCH,
HIC1, HIF1AN, HINT1, HLA-DRB5, HLCS, HM13, HMGN3, HMGN4, HMOX1, HNRNPAB, HNRNPH1, HNRNPK, HNRNPUL1, HOMER1, HOMER3, HOOK2, HPD, HPDL, HPS1, HS1BP3, HS3ST3B1, HSBP1L1, HSD17B6, HSDL2, HSF2,
HSPA2, HSPA4L, HSPH1, HTR1E, HTR7, HTT-AS, HYCC2, HYKK, IBA57, ICE2, IDH3G, IDO1, IER2, IER3IP1, IER5L, IFFO1, IFI27L2, IFI35, IFITM2, IFT38, IFT46, IFT74, IGBP1, IGDCC4, IKBIP,
IL10RA, IL15RA, IL17D, IL6R, IL6ST, ILK, INGX, INO80D, INPP5D, INPP5F, INTS3, INTS9, IPO7, IQCB1, IRAG1-AS1, IRAK2, IRAK4, IRF1, IRF2BP1, IRF4, IRF8, IRF9, ISL2, ISOC1, ITGA1,
ITGA10, ITGA6, ITGAV, ITGB3, ITGB4, ITPK1, ITPR1, ITPRID2, JADE1, JADE2, JAK2, JDP2, JMY, JPX, JUNB, JUND, KAT2A, KAT2B, KAT5, KBTBD4, KCNA2, KCNA3, KCNJ11, KCNQ1, KCNT1,
KCTD12, KCTD17, KCTD18, KCTD19, KCTD7, KDM3B, KDM5A, KHDC4, KIAA0040, KIAA0232, KIAA1191, KIF21A, KIF5A, KIF9, KIFC3, KITLG, KLC1, KLF12, KLF8, KLHDC2, KLHDC9, KLHL18, KLHL24, KLHL27, KLHL3,
KLHL8, KRI1, KRTCAP2, KY, KYAT1, LAMC1, LAMTOR5, LANCL2, LCN8, LDB1, LETM1, LHFPL5, LIMA1, LIN7B, LINC00240, LINC02389, LIX1, LMBR1L, LMF2, LMNB2, LPAR1, LPAR2, LPIN1, LPIN3, LRIF1,
LRIG2, LRP8, LRPAP1, LRRC15, LRRC20, LRRC32, LRRC36, LRRC56, LRRC59, LRRC71, LRRC8A, LRRC8C, LRRC8C-DT, LRRK2, LRRTM3, LRWD1, LSM11, LXN, LYPD6B, MALL, MAN1A1, MAN2A1, MAN2C1, MAP3K1, MAP3K15,
MAP3K20, MAP4K5, MAPK1IP1L, MAPT, MARCHF5, MARCHF8, MARS2, MAST1, MAST3, MAT2B, MATR3, MAU2, MBD2, MCFD2, MCIDAS, MCM3AP-AS1, MDC1, MDFIC, MDM2, MDN1, MDP1, MEAF6, MED12L, MED13, MED17,
MED20, MED26, MED28, MELTF, MEPCE, MEST, METTL2A, METTL2B, METTL9, MFAP3L, MFHAS1, MFSD11, MGAT4A, MICAL1, MICAL3, MICALL1, MICU2, MIEN1, MIF4GD, MIMS1, MINDY3, MIPEP, MIR100HG, MIR1281, MIR130A,
MIR138-1, MIR155HG, MIR22, MIR2277, MIR22HG, MIR301B, MIR3124, MIR3188, MIR3196, MIR31HG, MIR3939, MIR4515, MIR4664, MIR4697, MIR4741, MIR636, MIR718, MIS18BP1, MKNK1, MKNK2, MLF2, MLH3, MLLT11, MMAA, MNAT1,
MND1, MNMIP1, MOB1B, MOB2, MOB3A, MOB3B, MOGS, MORF4L2, MOXD1, MPPED2, MPZL2, MREG, MRM3, MRPL1, MRPL12, MRPL23, MRPL38, MRPL40, MRPL44, MRPS16, MRPS2, MRPS33, MRPS34, MRPS6, MS4A15,
MT1DP, MTCH2, MTDH, MTF2, MTFMT, MTFR2, MTHFD1L, MTHFS, MTMR6, MTMR9, MUS81, MVB12A, MYH10, MYH7B, MYL6, MYLK, MYO18A, MYO9A, N4BP1, N4BP2, N4BP2L2, NAA20, NAA30, NABP1, NABP2,
NADK2, NAE1, NANP, NAPB, NBEA, NBN, NCAPH2, NCEH1, NCKAP1, NCKAP1L, NCKIPSD, NCOA3, NCOA4, NCOA5, NCOR1, NDC1, NDST2, NDST3, NDUFA7, NDUFAB1, NDUFAF1, NDUFAF3, NDUFAF4, NDUFB10, NDUFB11,
NDUFB7, NDUFS3, NDUFS7, NDUFV1, NEAT1, NECAB3, NECAP2, NEDD4, NEK5, NEK7, NELFA, NELFB, NEMF, NEURL2, NEURL3, NFKBIA, NFKBIB, NFKBIL1, NFS1, NGFR, NHEJ1, NIP7, NIPAL2, NIPBL, NIPSNAP2,
NKIRAS1, NKRF, NLE1, NLRX1, NME4, NMT2, NMU, NMUR1, NOAZFP, NOB1, NOC4L, NOCT, NOD1, NOL7, NOM1, NOP10, NOXA1, NPHP4, NPL, NPM2, NPNT, NPPC, NPR1, NR2C1, NR2F1-AS1,
NR4A3, NRF1, NSMCE4A, NSUN5P2, NSUN6, NT5DC1, NT5DC3, NTHL1, NUDT14, NUDT15, NUDT17, NUDT18, NUDT22, NUDT4, NUDT4B, NUMB, NUP43, NUP54, NUP62, OAF, OAS3, OAZ1, OCLN, OCRL, OGFRL1,
OMA1, OR2L13, OSBPL3, OSBPL6, OSGEPL1, OSTF1, OTUD1, OTUD3, OTUD4, OVCA2, P2RY2, P4HA1, P4HTM, PABPC4, PAIP2, PAK1, PAK6, PALM3, PAN3-AS1, PAQR3, PAQR9, PARK7, PARL, PARP1, PARP10,
PARP14, PARP15, PAX5, PBLD, PCBD2, PCDHB10, PCDHB13, PCDHB5, PCDHB8, PCDHGA11, PCDHGA12, PCDHGA2, PCDHGB5, PCDHGB6, PCDHGB7, PCGF6, PCID2, PCM1, PCNA, PCNX1, PDCD11, PDCD6IP, PDCL3, PDK2, PDLIM1,
PDLIM2, PDRG1, PDS5A, PDS5B, PDSS2, PDZD11, PDZD9, PEBP1, PEG10, PEX12, PHAX, PHC3, PHF14, PIGC, PIGL, PIGW, PIK3IP1, PIK3R5, PIN1, PINK1, PINX1, PIP5K1C, PIR, PISD, PITPNA,
PKD2L2, PKN2, PKP4, PLCG2, PLCL1, PLEKHA8, PLEKHA8P1, PLEKHG2, PLK3, PLOD3, PLPP3, PLPP6, PLXNB3, PMAIP1, PMPCB, PNMT, PNRC1, PNRC2, PODNL1, POFUT1, POFUT2, POGK, POGLUT3, POLDIP3, POLE3,
POLR1F, POLR2A, POLR2C, POLR2H, POLR2J, POLR2J2, POLR2J3, POLR2J4, POLR3A, POLR3B, POLR3G, POMT2, POU2AF1, POU2F1, POU4F1, PPA2, PPAT, PPID, PPIF, PPIP5K1, PPM1F, PPP1CB, PPP1R37, PPP1R7, PPP2CB,
PPP6C, PPRC1, PPT1, PRAME, PRDM1, PRDM4, PRDX3, PRDX4, PRDX5, PRDX6, PRICKLE2, PRKAG2, PRKCE, PRKCQ, PRKRA, PRNT, PRPF18, PRPF40B, PRR16, PRR7, PRSS21, PRSS41, PRSS48, PRSS50, PRTFDC1,
PSD3, PSIP1, PSMC3IP, PSTK, PTGER1, PTK2, PTP4A2, PTPN13, PTPN9, PTPRE, PTPRK, PTPRM, PTPRU, PTTG1, PUF60, PWWP2A, PXT1, PYGB, QDPR, QKI, QSOX1, R3HCC1, RAB11A, RAB11FIP2, RAB12,
RAB14, RAB21, RAB24, RAB3IP, RAB6A, RAB8A, RABGGTA, RAD1, RAD21-AS1, RAD51D, RADIL, RALGAPA1, RANBP9, RAP1GAP2, RAP2C, RAPH1, RARS1, RASGRF2, RASGRP1, RBBP6, RBBP8, RBM10, RBM15B, RBM17, RBM22,
RBM34, RBM45, RBM47, RBM48, RBM7, RBPJ, RCBTB2, RCC2, RDX, REEP3, REEP5, RELT, RERE, RERG, RETREG2, REXO2, RGPD8, RGS16, RGS5, RGS7BP, RGS9, RHBDD1, RHBDD2, RHOB, RHOC,
RHOT1, RHOT2, RIMS1, RINT1, RIT1, RMDN1, RMDN3, RNASE8, RNASET2, RND3, RNF103-CHMP3, RNF138P1, RNF141, RNF144A, RNF146, RNF152, RNF19B, RNF2, RNF216, RNF216P1, RNF220, RNF39, RNF6, RNLS, RNU11,
ROMO1, ROR1, RP9P, RPAP3, RPIA, RPL11, RPL22L1, RPL26L1, RPL29, RPL3, RPL36, RPL36A, RPL36A-HNRNPH2, RPL38, RPL39L, RPL5, RPP40, RPS15, RPS17, RPS20, RPS4X, RPS6KA4, RRP1, RRP7A, RRP8,
RRS1, RSAD1, RSBN1L, RSF1, RSPH1, RSPH3, RSRC1, RTN3, RUBCN, RUFY4, RWDD3, RWDD4, S1PR4, SAAL1, SACK1H, SAE1, SAMD14, SAR1B, SARAF, SBDS, SCAF8, SCAMP1, SCG2, SCO1, SCO2,
SCRIB, SCRN2, SDC1, SDF2L1, SEC13, SEC23A, SEC24D, SELENOV, SELL, SELPLG, SEMA3G, SEMA6A, SEPTIN2, SERPINB9, SETBP1, SETDB1, SETDB2, SF3A3, SF3B5, SFI1, SFMBT1, SFPQ, SFRP4, SGCE, SGSM3,
SH2B1, SH3BGRL3, SH3GL1, SH3GLB1, SH3KBP1, SH3RF1, SIRT1, SIRT3, SIRT4, SKIL, SLC12A8, SLC13A2, SLC14A2, SLC16A1, SLC16A10, SLC16A14, SLC16A9, SLC17A9, SLC19A1, SLC19A2, SLC23A2, SLC25A15, SLC25A36, SLC25A38, SLC25A4,
SLC25A48, SLC25A5-AS1, SLC25A51, SLC25A6, SLC26A6, SLC27A2, SLC2A11, SLC2A5, SLC30A1, SLC35A3, SLC35B1, SLC35G2, SLC36A1, SLC37A2, SLC38A2, SLC44A3, SLC48A1, SLC4A8, SLC5A3, SLC5A5, SLC8A3, SLC9A1, SLC9A5, SLTM, SLX9,
SMAGP, SMARCD1, SMCP, SMNDC1, SMOC1, SMTNL2, SNAI1, SNAI3-AS1, SNAPIN, SNCAIP, SNCB, SNHG11, SNHG12, SNHG4, SNHG5, SNHG7, SNORA17A, SNORD100, SNORD32A, SNRNP40, SNRPD1, SNX10, SNX19, SNX7, SOAT1,
SOCS1, SOCS2, SOCS4, SOCS5, SOD2, SOS1, SP4, SPAG16, SPAST, SPECC1, SPECC1L, SPINK2, SPOCK1, SPPL3, SPRY4, SPRYD4, SPTB, SRBD1, SREK1IP1, SRGAP3, SRR, SRRM3, SRSF4, SRSF9, SSBP1,
SSRP1, ST8SIA4, STAG1, STAM2, STARD3, STARD4, STARD7, STEAP1, STEAP1B, STIM2, STIP1, STOML1, STOML2, STRBP, STX11, STX8, STXBP3, STYK1, SULF2, SUZ12P1, SV2B, SYCE3, SYNE2, SYNGR1, SYNRG,
SYPL1, SYTL2, TAB1, TAF15, TAF1C, TAFA2, TAMM41, TATDN3, TBC1D10B, TBC1D14, TBC1D19, TBC1D2B, TBC1D9B, TBPL2, TBX1, TBX21, TCHP, TCL1A, TCP11L1, TCTN1, TCTN3, TDRD12, TEC, TEN1, TEN1-CDK3,
TENT5C, TESK2, TET2, TEX22, TEX261, TFAP4, THAP2, THAP3, THEM5, THOC2, THSD1P1, THUMPD3, THYN1, TIAM1, TICAM1, TIFA, TIGD4, TIMCC, TIMP2, TIPARP-AS1, TIPRL, TJP2, TK1, TLCD1, TLCD4-RWDD3,
TLCD5, TLR10, TM2D3, TM7SF3, TMBIM1, TMC4, TMC5, TMC7, TMED1, TMED3, TMED8, TMED9, TMEM106C, TMEM11, TMEM120A, TMEM131L, TMEM150A, TMEM179B, TMEM18, TMEM184A, TMEM200C, TMEM205, TMEM223, TMEM242, TMEM255B,
TMEM272, TMEM44, TMEM51, TMOD1, TMOD3, TMOD4, TMSB4X, TMT1B, TMX4, TNFRSF11A, TNIK, TNKS, TNS1, TOMM20L, TOMM22, TOMM34, TOMM6, TOR2A, TOX4, TP53, TP53I11, TPD52L1, TPPP3, TPST1, TPTE2P1,
TRAF1, TRAF3IP2-AS1, TRAF4, TRAF6, TRAM1, TRANK1, TRAPPC11, TRAPPC3, TRAPPC4, TRAPPC5, TRIM52, TRIM61, TRIM8, TRMT2A, TRNT1, TRO, TRPC2, TRPC4AP, TRPS1, TRPT1, TSC22D3, TSEN15, TSFM, TSLIG3B, TSPAN6,
TSSK3, TST, TTC14, TTC21B, TTC33, TTC39A, TTC5, TTLL4, TTPAL, TTYH1, TTYH2, TUBA4A, TUBA8, TUBB4A, TUBB4B, TUBBP5, TUBE1, TUBGCP4, TUBGCP5, TWF1, TWSG1, TXLNB, TXNRD1, TYRO3, TYSND1,
TYW3, UBA6, UBAC1, UBAP2, UBE2J1, UBE2K, UBE2Z, UBE3A, UBE3D, UBFD1, UBL7, UBOX5, UBP1, UBR7, UCHL5, UCK2, UFL1, ULK2, ULK3, UNC50, UNC5CL, UQCRFS1, UQCRH, USP14, USP2,
USP20, USP25, USP3, USP42, USP51, USPL1, UTP25, UTP3, UXS1, VAMP1, VAV1, VBP1, VCF1, VPS25, VPS36, VPS37A, VPS37D, VPS4A, VPS72, VPS8, VRK2, VSTM4, WARS2, WDFY2, WDHD1,
WDR18, WDR33, WDR41, WFDC10A, WHAMMP3, WIF1, WNK1, WNT10A, WNT5A, WNT9B, WRAP73, WRNIP1, WWP1, XAF1, XPOT, XRN2, XTBD1, XYLB, YARS2, YBX3, YDJC, YKT6, YME1L1, YWHAH, ZBBX,
ZBTB33, ZBTB5, ZBTB7A, ZC2HC1A, ZC3H10, ZC3H13, ZC3H14, ZC3H7A, ZC3H7B, ZCCHC3, ZCCHC4, ZCCHC9, ZDHHC2, ZDHHC5, ZDHHC6, ZDHHC7, ZFAS1, ZFP14, ZFP3, ZFYVE9, ZHX2, ZKSCAN5, ZKSCAN8, ZNF10, ZNF114,
ZNF14, ZNF140, ZNF148, ZNF18, ZNF180, ZNF197, ZNF205-AS1, ZNF212, ZNF219, ZNF22, ZNF260, ZNF266, ZNF268, ZNF28, ZNF280C, ZNF282, ZNF318, ZNF319, ZNF326, ZNF341, ZNF354B, ZNF398, ZNF425, ZNF468, ZNF485,
ZNF491, ZNF497, ZNF554, ZNF555, ZNF589, ZNF593, ZNF607, ZNF611, ZNF621, ZNF627, ZNF638, ZNF649, ZNF674, ZNF691, ZNF696, ZNF697, ZNF746, ZNF767P, ZNF783, ZNF785, ZNF786, ZNF804A, ZNF805, ZNF814, ZNF862,
ZNFX1, ZNHIT1, ZNHIT6, ZNRF2, ZRANB2, ZSCAN12, ZSCAN23, ZSCAN25, ZSWIM7, ZW10, ZXDC
